Organism: Homo sapiens
Source: Harmonizome dataset HMDB Metabolites of Enzymes
Set type: metabolite
Association: protein-metabolite associations by manual literature curation
Measurement: association by literature curation

Genes (24):
AGMAT ALDH9A1 AMD1 BBOX1 BHMT BHMT2 CHDH DMGDH GATM HDC MTAP OAZ1 ODC1 PAOX PDPR PMF1 SARDH SAT1 SAT2 SLC22A4 SMOX SMS SRM TMLHE

Gene set: Putrescine
A four-carbon alkane-alpha,omega-diamine. It is obtained by the breakdown of amino acids and is responsible for the foul odour of putrefying flesh. (Chemical Entities of Biological Interest Ontology, CHEBI_17148)
Link: http://www.hmdb.ca/metabolites/HMDB01414
